# spermatogenic failure 42

Organism: Homo sapiens
Source: Alliance of Genome Resources disease annotations
Evidence codes: IAGP association of genotype and phenotype

A spermatogenic failure characterized by multiple morphologic abnormalities of the flagella resulting in severly impaired sperm progressive motility and infertility that has material basis in homozygous or compound heterozygous mutation in the TTC29 gene on chromosome 4q31.22.

Associated genes (1):
- TTC29 (tetratricopeptide repeat domain 29): implicated, IAGP

Identifier: DOID:0111923
Synonyms: SPGF42
Parent terms: is a autosomal recessive disease; is a spermatogenic failure
